Set: cop9
Species: Homo sapiens
Database: Harmonizome dataset GeneRIF Biological Term Annotations
Set type: biological term
Association: gene-biological term associations from literature-supported statements describing functions of genes
Measurement: association by literature curation

Genes (27):
PDLIM2, CARD11, PTGS2, USP15, EIF3A, GPS1, CTNNB1, CSNK2A1, COPS5, JAK2, COPS8, EIF3E, COPS2, CDKN1B, MAPRE2, SENP8, PRKD1, ABCA1, BCL10, CAND1, CDC34, SKP1, APC, BTRC, CUL1,
NEDD8, MALT1
